# TRERF1

Organism: Homo sapiens
Source: miEAA, NPInter mature

microRNAs (2):
- hsa-miR-324-3p
- hsa-miR-342-3p
